Organism: Homo sapiens
Source: Alliance of Genome Resources disease annotations
Evidence codes: IAGP association of genotype and phenotype

Associated genes (1):
- GABRA1 (gamma-aminobutyric acid type A receptor subunit alpha1): implicated, IAGP

Disease: developmental and epileptic encephalopathy 19
A developmental and epileptic encephalopathy characterized by onset of seizures in the first year of life and mild to moderate impaired intellectual development that has material basis in heterozygous mutation in the GABRA1 gene on chromosome 5q34.
Identifier: DOID:0080431
Synonyms: DEE19; early infantile epileptic encephalopathy 19; EIEE19
Parent terms: is a early infantile epileptic encephalopathy; is a autosomal dominant disease; is a developmental and epileptic encephalopathy
